regulation of keratinocyte proliferation
Xenopus tropicalis, Gene Ontology annotations

Any process that modulates the rate, frequency or extent of keratinocyte proliferation. Keratinocyte proliferation is the multiplication or reproduction of keratinocytes, resulting in the expansion of a cell population.

Identifier: GO:0010837
Parent terms: is a regulation of epithelial cell proliferation
Regulates: regulates keratinocyte proliferation
Child terms with annotated genes: positive regulation of keratinocyte proliferation (1)
Aspect: biological process
Evidence codes: IEA electronic annotation

Genes annotated directly (2):
- ovol3 (ovo-like zinc finger 3): acts upstream of or within, IEA
- ovol2 (ovo like zinc finger 2): acts upstream of or within, IEA

Further genes annotated to more specific terms (1):
extl3
